Organism: Mus musculus
Source: Enrichr library Allen Brain Atlas 10x scRNA 2021
Set type: marker genes of a cell type
Resource: https://portal.brain-map.org/

Up-regulated or higher (80):
Tm6sf1, Supt3, Iglon5, Asxl3, Fam13c, Ank1, Rims4, Vegfb, Shroom2, Rrbp1, Tbc1d9, Dusp26, Podxl2, Miga1, Tln1, Gm16083, Bcl9, Gm13889, Afap1, Snrk, Wbp1l, Gm17276, Pygo1, Dnajc8, Ubxn2a,
Gemin7, Triqk, Cacng7, Gmds, Arrb1, BC030500, Daam1, Traf3ip2os1, Glce, Slitrk3, Socs5, Fez1, Endod1, Eef1e1, Ifit2, Cd99l2, Fkbp3, Dnajc27, Ell2, Cdh7, Slc38a2, Laptm4b, Gsdme, Srxn1, Hdac4,
Vstm5, Ppp2r3a, Acsl6, Lurap1l, Man2a2, Timm17a, Rab39a, Adcyap1r1, Ankrd44, Asphd2, Ncoa3, Sptb, Gm40841, Ugdh, Ifitm10, Zfp385a, Akap5, Ttc9, Nrip1, Slc25a5, Mrpl12, Retreg1, Masp1, Kcnk3, Immp2l,
Siah3, Grk3, Dock7, Gab2, Uqcrfs1

Down-regulated or lower (10):
- Csmd3 (CUB and Sushi multiple domains 3)
- Fam81a (family with sequence similarity 81, member A)
- Fry (FRY microtubule binding protein)
- Gabrb1 (gamma-aminobutyric acid type A receptor subunit beta 1)
- Ncam2 (neural cell adhesion molecule 2)
- Ntrk3 (neurotrophic tyrosine kinase, receptor, type 3)
- Pcsk2 (proprotein convertase subtilisin/kexin type 2)
- Pde4b (phosphodiesterase 4B, cAMP specific)
- Sgcz (sarcoglycan zeta)
- Vxn (vexin)

Set: Mouse 89 Sst
